Transcription factor: MEF2B (myocyte enhancer factor 2B)
Organism: Homo sapiens
Source: ChEA3 tissue library, lung
Content: genes co-expressed with the factor in samples of this tissue

Co-expressed genes (300):
SDHDP2, KRTDAP, RP11-168A11.4, CYCSP51, PDF, RP11-758I14.3, RP11-541M12.3, PEX11G, HNRNPA1P16, AC083863.5, DMRT1, GSTP1P1, CRYBA2, RPS24P17, GAPDHP54, AC079305.5, RP11-58A17.2, PLAC8L1, EI24P2, KB-1562D12.3, AC005077.8, RP4-725G10.4, HMGB3P22, COX7BP1, RP5-1053E7.2,
KRT18P41, SERPINB4, TCFL5, WFIKKN1, ZNF784, RP11-792A8.1, RP11-235E17.5, TTC23L, OR1J1, PTP4A1P7, KRTAP10-5, Z69890.1, OR7D4, RP11-63K6.1, DPH3P1, SMIM17, RPL21P132, LAP3P1, POP7, PRR22, RP11-342F17.1, CTC-575C13.3, SIRT6, MTCO1P18, OR7E2P,
RP11-571F15.2, RP9P, ATP5MGP2, IGLV1-51, ZNF847P, STX10, PTGER1, TLCD3A, SNTA1, NR2F6, NAT14, RPSAP9, RPL7AP57, DXO, CDC37, IGHJ2, HMGN2P40, SNX8, ERGIC3, PLSCR2, DCAF15, RP11-670E13.3, TMEM201, LRRC20, CH17-60O17.5,
MC5R, IGHV3-33, SAMD1, RP11-272G22.2, TMEM171, TRAF3, PSMG3, KLF16, CARM1, TRIR, CYP4F32P, TPSP2, ERCC3, RPUSD1, BANF1, RPL7L1P12, NMRAL1, DUTP7, TWF1P1, ZNF282, KARS1P1, RTL8A, WIZ, RP11-95I19.1, CNFN,
NACC1, AC097721.1, ZNF358, SLC2A4RG, RPS23P2, GADD45GIP1, RP11-686D22.3, IGHV3-62, MRPS26, BTBD2, PGLS, CCDC124, RP11-460N20.3, RFNG, ZNF768, RP11-51F16.9, WWP1P1, DERL3, NLE1, HMGN2P31, CD2BP2, TCF3, RP11-886H22.1, MEN1, AC007560.1,
ZNF787, RPL7P18, TSEN34, POLRMT, FAM50B, IGHV1-67, GMEB2, ST13P13, PPP1R14B, AXIN1, CTU2, CHCHD2P11, PRSS16, IGHV4-55, C15orf62, NPDC1, OXCT2P1, IGKV3OR2-268, RP11-46D6.5, TRIP6, NLGN2, MAPK11, RP3-507I15.1, CCHCR1, HAGHL,
IGKV1-16, UBXN6, CTXN1, TEDC2, DDX49, FBXL19, ZSCAN12P1, RPS7P7, RP11-481A20.10, RP11-255E6.5, IGHV3-19, MZT2B, NELFB, BABAM1, TRMT1, IRAK1, IGHV3-53, BOD1, SCAF1, TOMM40L, OXLD1, MSH5-SAPCD1, RPSAP44, RP11-430C1.2, IQCB2P,
IGKV3-11, IRF3, RCC1L, DUSP23, FASTK, ZNF512B, IGHV1-58, FOXRED1, MDH2, B4GALT7, CIZ1, SKIC2, MTCYBP4, SLC25A22, MYPOP, NAA10, AC009948.7, RPS6KA4, KRT18P10, ATP5F1CP1, FO538757.1, PERM1, ZNF865, PARL, SMARCD1,
SNRNP25, RP11-678D18.1, GNB2, QRSL1P1, U2AF2, AP3D1, CST6, BORCS8-MEF2B, FAAP100, RFXANK, RPL29P19, ATXN2L, MRPL28, ATAD3A, RAD51L3-RFFL, SART1, DCTPP1, IFRD2, MTND4LP1, CCDC106, SMPX, DYNC2I2, PELP1, UPF1, RP11-436H11.1,
SCNN1D, MRGBP, MLST8, MAP2K2, RHOD, TMED1, MRPS24, IGKJ5, PTOV1, FLYWCH2, SSNA1, GIPC1, FARSA, SOX12, RP11-746P2.3, LRFN4, TNFRSF12A, UCK2, CHPF, WDR46, XAB2, PRDX2, MEAK7, SGTA, ZFPL1,
LMF2, SLC67A1-AS, LSM4, SCYL1, BAG6, FBRS, MVB12A, SELENOH, ZNF598, ENTR1, ZMYND19, EIF3C, RABL6, ZG16B, SYNE4, DECR2, SCRIB, ASF1B, ISOC2, FOSL1, SSBP4, SMARCB1, ATP13A1, BYSL, TRIM28,
AC016577.1, ADISSP, CH17-224D4.1, CENPH, ADCK1, YKT6, DRAP1, SPINDOC, THOC6, PMS2P6, TARBP2, NME2, RP11-364L4.1, USF2, RP4-781L3.1, EMD, LLGL1, COASY, TRMT61A, PPP4C, TBC1D10B, IGKV3-7, LRRC42, EIF3G, DDX56
